arteriosclerosis
Xenopus tropicalis, Alliance of Genome Resources disease annotations

An artery disease that is characterized by a thickening and hardening of arterial walls in the arteries.

Identifier: DOID:2349
Synonyms: arterioscleroses; ARTERIOSCLEROSIS DISORDER; arteriosclerotic vascular disease
Parent terms: is a artery disease; is a Arterial Occlusive Diseases
Child terms with annotated genes: Schimke immuno-osseous dysplasia (1); intracranial arteriosclerosis (43); arteriosclerotic cardiovascular disease (111); coronary artery disease (545); intermittent claudication (9); arteriosclerosis obliterans (1); arteriolosclerosis (8)
Further genes annotated only to more specific terms: 574
Evidence codes: IEA electronic annotation

Associated genes (67):
- aldh3a2 (aldehyde dehydrogenase 3 family member A2): implicated via orthology, IEA based on ALDH3A1 (Hsa)
- met (MET proto-oncogene, receptor tyrosine kinase): marker via orthology, IEA based on MET (Hsa)
- ndufs6 (NADH:ubiquinone oxidoreductase subunit S6): marker via orthology, IEA based on Ndufs6-ps1 (Rno)
- mmp2 (matrix metallopeptidase 2): implicated via orthology, IEA based on MMP2 (Hsa)
- lmna (lamin A/C): marker via orthology, IEA based on Lmna (Rno)
- esr1 (estrogen receptor 1): implicated via orthology, IEA based on ESR1 (Hsa)
- furin (furin, paired basic amino acid cleaving enzyme): marker via orthology, IEA based on FURIN (Hsa)
- apob (apolipoprotein B): implicated via orthology, IEA based on APOB (Hsa)
- lepr (leptin receptor): marker via orthology, IEA based on LEPR (Hsa)
- tnfrsf14 (TNF receptor superfamily member 14): marker via orthology, IEA based on TNFRSF14 (Hsa)
- ptgs2 (prostaglandin-endoperoxide synthase 2): implicated via orthology, IEA based on PTGS2 (Hsa)
- cd36l (CD36 molecule (thrombospondin receptor)-like): marker via orthology, IEA based on CD36 (Hsa)
- map3k7 (mitogen-activated protein kinase kinase kinase 7): implicated via orthology, IEA based on Map3k7 (Rno)
- nme2 (NME/NM23 nucleoside diphosphate kinase 2): marker via orthology, IEA based on NME2 (Hsa)
- mmp13l (matrix metallopeptidase 13 (collagenase 3) like): implicated via orthology, IEA based on MMP13 (Hsa)
- b2m (beta-2-microglobulin): marker via orthology, IEA based on B2M (Hsa)
- lcat (lecithin-cholesterol acyltransferase): implicated via orthology, IEA based on LCAT (Hsa)
- alox5ap (arachidonate 5-lipoxygenase activating protein): marker via orthology, IEA based on ALOX5AP (Hsa)
- alox5 (arachidonate 5-lipoxygenase): implicated via orthology, IEA based on ALOX5 (Hsa)
- LOC105946938 (interleukin-1 beta-like): marker via orthology, IEA based on IL1B (Hsa), Il1b (Rno) | implicated via orthology, IEA based on IL1B (Hsa)
- mmp14 (matrix metallopeptidase 14): marker via orthology, IEA based on MMP14 (Hsa), Mmp14 (Rno)
- cdh13 (cadherin 13): marker via orthology, IEA based on CDH13 (Hsa)
- il6st (interleukin 6 cytokine family signal transducer): implicated via orthology, IEA based on IL6ST (Hsa)
- LOC100489735 (matrix metalloproteinase-18): implicated via orthology, IEA based on MMP3 (Hsa)
- itga7 (integrin subunit alpha 7): marker via orthology, IEA based on Itga7 (Rno)
- acat1 (acetyl-CoA acetyltransferase 1): marker via orthology, IEA based on ACAT1 (Hsa)
- rela (RELA proto-oncogene, NF-kB subunit): marker via orthology, IEA based on Rela (Rno)
- msr1 (macrophage scavenger receptor 1): implicated via orthology, IEA based on MSR1 (Hsa)
- tgfbr2 (transforming growth factor beta receptor 2): marker via orthology, IEA based on TGFBR2 (Hsa)
- egr1 (early growth response 1): marker via orthology, IEA based on EGR1 (Hsa)
- f7 (coagulation factor 7 (serum prothrombin conversion accelerator)): marker via orthology, IEA based on F7 (Hsa)
- ldlr (low density lipoprotein receptor): implicated via orthology, IEA based on LDLR (Hsa)
- apoh (apolipoprotein H): marker via orthology, IEA based on APOH (Hsa)
- ccl5 (chemokine (C-C motif) ligand 5): marker via orthology, IEA based on Ccl5 (Rno)
- tnfsf10 (TNF superfamily member 10): implicated via orthology, IEA based on TNFSF10 (Hsa)
- notch4 (notch 4): marker via orthology, IEA based on NOTCH4 (Hsa)
- alpl (alkaline phosphatase, liver/bone/kidney): marker via orthology, IEA based on ALPL (Hsa)
- pappa (pappalysin 1): marker via orthology, IEA based on PAPPA (Hsa)
- ptger4 (prostaglandin E receptor 4): implicated via orthology, IEA based on PTGER4 (Hsa)
- il1b (interleukin 1 beta): marker via orthology, IEA based on IL1B (Hsa), Il1b (Rno) | implicated via orthology, IEA based on IL1B (Hsa)
- LOC100491547 (matrix metalloproteinase-18): implicated via orthology, IEA based on MMP12 (Hsa)
- pon2 (paraoxonase 2): implicated via orthology, IEA based on PON1 (Hsa)
- apoa1 (apolipoprotein A-I): implicated via orthology, IEA based on Apoa1 (Rno)
- f13a1 (coagulation factor XIII, A1 polypeptide): implicated via orthology, IEA based on F13A1 (Hsa)
- hgf (hepatocyte growth factor): marker via orthology, IEA based on HGF (Hsa)
- LOC100491214 (matrix metalloproteinase-18): implicated via orthology, IEA based on MMP12 (Hsa), MMP3 (Hsa)
- lox (lysyl oxidase): implicated via orthology, IEA based on Lox (Rno)
- nppc (natriuretic peptide C): marker via orthology, IEA based on NPPC (Hsa)
- akr1b1 (aldo-keto reductase family 1, member B1 (aldose reductase)): implicated via orthology, IEA based on AKR1B1 (Hsa)
- abcg5 (ATP binding cassette subfamily G member 5): implicated via orthology, IEA based on ABCG5 (Hsa)
- cd36 (CD36 molecule (CD36 blood group)): marker via orthology, IEA based on CD36 (Hsa)
- abcg8 (ATP binding cassette subfamily G member 8): implicated via orthology, IEA based on ABCG8 (Hsa)
- igf1 (insulin like growth factor 1): marker via orthology, IEA based on IGF1 (Hsa)
- lipe (lipase, hormone-sensitive): marker via orthology, IEA based on LIPE (Hsa) | implicated via orthology, IEA based on Lipe (Rno)
- mmp1 (matrix metallopeptidase 1): implicated via orthology, IEA based on MMP1 (Hsa)
- tbxas1 (thromboxane A synthase 1): implicated via orthology, IEA based on Tbxas1 (Rno)
- mgp (matrix Gla protein): implicated via orthology, IEA based on MGP (Hsa)
- pparg (peroxisome proliferator activated receptor gamma): implicated via orthology, IEA based on Pparg (Rno)
- kdr (kinase insert domain receptor): marker via orthology, IEA based on KDR (Hsa), Kdr (Rno)
- mmp9.2 (matrix metallopeptidase 9 gene 2): implicated via orthology, IEA based on MMP9 (Hsa), Mmp9 (Rno)
- hspd1 (heat shock protein family D (Hsp60) member 1): implicated via orthology, IEA based on HSPD1 (Hsa)
- serpina1 (serpin peptidase inhibitor, clade A (alpha-1 antiproteinase, antitrypsin), member 1): implicated via orthology, IEA based on SERPINA1 (Hsa)
- npy (neuropeptide Y): implicated via orthology, IEA based on NPY (Hsa)
- tgfb1 (transforming growth factor beta 1): marker via orthology, IEA based on TGFB1 (Hsa)
- il10 (interleukin 10): implicated via orthology, IEA based on IL10 (Hsa)
- itga2 (integrin subunit alpha 2): implicated via orthology, IEA based on ITGA2 (Hsa)
- XB5857568 (provisional ortholog of apolipoprotein A1): implicated via orthology, IEA based on Apoa1 (Rno)
